Organism: Homo sapiens
Source: Rat Genome Database disease ontology annotations
Evidence codes: IAGP association of genotype and phenotype

Genes annotated directly (1):
- TICAM1 (TIR domain containing adaptor molecule 1): IAGP from ClinVar; IAGP from ClinVar PMID:22105173; IAGP from ClinVar PMID:24033266; 2 more | susceptibility, IAGP from OMIM

Disease: Herpes Simplex Encephalitis 4
Identifier: DOID:9008401
Synonyms: acute encephalopathy, infection-induced (herpes-specific), susceptibility to, 6; IIAE6
Parent terms: is a Herpes Simplex Encephalitis
